Gene list: Periodic paralysis with later-onset distal motor neuropathy ORPHA:397750
Species: Homo sapiens
Database: Enrichr library Orphanet Augmented 2021
Set type: genes associated with a disease
Resource: http://www.orphadata.org/

Genes (102):
AC005077, ACTMAP, ANKRD13C-DT, ANP32B, ATF7, ATN1, ATP5PF, ATP6V0C, ATXN2L, BANF1, BICRA, BRD4, C20orf96, C22orf46P, C6orf136, CAMTA2, CCNK, CHERP, CIZ1, CS, CTDNEP1, CYB5R3, DLGAP4, DVL3, DYNLRB1,
EIF1, EIF5B, ENTREP3, FAM222B, FBRSL1, FOXP4, FUS, HNRNPA3, HNRNPD, HNRNPH3, HNRNPUL2, IKZF4, MBD6, MLXIP, MT-ATP6, MT-ATP8, MTATP6P1, MTCO1P12, MTCO2P12, MTCO3P12, MTND1P23, MTND2P28, MTND4P12, MTND5P11, MTND6P4,
MTRNR2L11, MTRNR2L12, NAA60, NCOA6, PABPN1, PCBP1, PCBP2, PLBD2, POM121C, PPDPF, PPP1R11, PRAF2, PRKACA, PSMC5, RAB11B, RAB5B, RAB7A, RNF208, RNF44, RPL28, RPS16, RTL8A, SAMD4B, SDHC, SF1,
SLC25A23, SMDT1, SMG7, SP2, SRP68, SRRM1, SRRM2, SSBP3, STX16, TAF15, TARDBP, TMEM198B, TP53INP2, TPP1, TXN2, UBE2V1, USB1, VAMP2, WBP2, WIPF2, YJEFN3, ZBED3, ZBTB7A, ZMIZ2, ZNF444,
ZNF580, ZSWIM9
